# Classic galactosemia

Organism: Homo sapiens
Source: Orphanet rare diseases and associated genes

A rare genetic disorder of galactose metabolism characterized by onset of life-threatening disease triggered by breastfeeding or the ingestion of lactose/galactose-containing formula. Infants usually develop feeding difficulties, lethargy, and severe liver disease.

Associated genes (1):
- GALT (galactose-1-phosphate uridylyltransferase): disease-causing germline mutation(s), PMID:20301691

Identifier: ORPHA:79239
Parent terms: is a Galactose-1-phosphate uridylyltransferase deficiency; is a Rare syndromic intellectual disability without multiple congenital anomalies/dysmorphic syndrome; is a Rare genetic premature ovarian failure; is a Rare female infertility due to an anomaly of ovarian function of genetic origin; is a Rare metabolic liver disease; is a Galactosemia; is a Rare non-acquired premature ovarian failure; is a Rare female infertility due to an anomaly of ovarian function; is a Rare disorder potentially indicated for liver transplant
